ZBTB48 (zinc finger and BTB domain containing 48) (part 4 of 4)
Homo sapiens, TFLink, small- and large-scale evidence

Targets, continued:
FTCD, RNFT1, ATL2, TTI2, IDH3A, NCAPH, SMG1, UBE2I, ZHX3, HSP90B1, CNR1, CNOT6L, DOCK4, GOLGA1, CDH7, VSIR, P3H2, BICDL2, RNF41, CCDC150, HPCA, DIO2, OTUD5, IGIP, TASOR2,
CORO2B, PITPNM1, SLC50A1, MKI67, CRYM, SREBF1, ADGRG1, GALNT13, F2RL1, CDH23, NMNAT1, BLOC1S1, PRKN, WRAP53, LCMT1, ABCA10, NOP56, SERP1, RABGAP1L, KLRC4-KLRK1, TMEM259, KIF21B, MAPK13, OSBP2, CCDC71,
NXT2, ISY1, PSMB6, CARD14, ZNF296, FAM161A, TMEM43, PPM1M, SNRPD3, DDX51, MTPN, TPK1, IFITM10, CHEK1, TSLP, RPS20, CDR2, PLEKHA5, MNAT1, SNRK, TMBIM4, IGKV1OR2-108, DOCK3, OSCP1, FAM241A,
HSD11B2, LTAP1, NADK2, SAMD12, DCXR, CLCN5, TRMO, MIOS, PRPF8, GHRL, RPL4, SPRED2, ZNF709, SLIT1, NEK2, TMEM237, ASCC1, MAST1, EFEMP2, ZSCAN23, PES1, SMYD4, GRIP1, NEK11, LRRC27,
CCDC24, PAX1, PLCD3, DSG2, TIGD2, TRIM39, ALOX15, GET3, N4BP3, ZSWIM2, N4BP2, HGFAC, MC1R, RNF111, MED25, INPP5B, ASIC2, PNRC2, IL33, CMAS, AMOT, NHLRC3, GXYLT2, C10orf53, SERPIND1,
LRRC17, ATP7B, ZFC3H1, CABCOCO1, PREPL, DYNC1LI1, SYPL2, RABEPK, HNRNPR, PATL1, OSTM1, DNASE1, RASSF8, CACNA1G, RPS13, HJV, DNAJB2, BTBD8, MSH6, S100A11, ADAM19, ATG7, PRKCI, ING1, CLPB,
GABPB1, DUSP26, FMO5, PER3, UGDH, TOMM40L, APIP, NIT2, ANXA4, AGPAT3, SLC25A42, NDUFB5, PTDSS2, YPEL1, NOLC1, NCKAP1L, MAPK1, SLC36A4, ARHGAP22, PAAF1, ARL6IP5, IFNAR1, STK25, RNF214, IGF1R,
SMC6, RNF103, EGFR, ETFDH, EPS8, GORASP1, ZWINT, XRN2, ABLIM1, ABTB3, TP53TG5, SLC35F2, PALM2AKAP2, ABLIM3, NATD1, MIB2, ZMYND12, HSD3B7, IRF2BPL, CASP3, SLC32A1, PDCL2, PRPF40A, ANK2, SPRY4,
CYRIB, SRCAP, ZNF385B, MYO9B, RPGR, ZNF620, PEG10, DGCR2, WDR24, GPR85, PKIA, ABTB1, HES1, FOXO4, TPRN, EMC3, GPN2, AGGF1, GAR1, STN1, WDR77, CBFA2T2, SH3KBP1, DYNLRB1, PDE4D,
CASP2, ISL1, LIG4, RECQL4, USP49, STK11, KMT5B, MEIS1, RFLNA, PAX8, PNPO, DIPK1B, COMMD4, MRRF, ATP5MF, SF3B6, PRR3, FASTKD1, DACH1, RANBP3L, STX4, DARS2, PROCA1, ZBTB18, BEND3,
MCRS1, SETMAR, MPZ, MPI, SUZ12, GTF2H1, CCNO, CDH18, CADPS, BTNL9, AIPL1, USP7, TMEM52B, DNAAF10, FRAS1, ANKRD13D, OLFM1, PHC1, PLCXD3, METTL15, MAP3K3, TRIM67, ITGAE, CORO2A, RBAK-RBAKDN,
ALKBH6, SIGMAR1, NUDT9, ARPC1B, CD164, SRSF1, P2RX4, MYBL2, PPP2R5B, MRM2, HOMEZ, RUFY1, QSOX2, OAZ1, LPXN, CFL1, TMEM60, HPS5, INF2, PIR, DNAH9, MAPKAPK5, RIOX2, GREM2, SPATA24,
GGH, GLE1, NIP7, GADD45A, BNIP1, CHMP4C, MYL6, MARK2, NPAP1, PPP5D1P, RBM45, CFAP57, CDT1, PARK7, LGMN, CNDP1, MBLAC2, TSPAN19, ILF3, IFT70A, CUEDC2, PGBD3, SNAP91, RPGRIP1, CLDN14,
HTRA2, RNF145, PPM1K, TERT, CTNNA1, IL5RA, DNAJB5, AHI1, PPP1R27, DEPDC5, ZNF490, SLC9A1, ADAT1, TMEM169, CCT2, SUSD6, ZNF528, RUSC2, DCTPP1, TMEM138, EFNA5, MYO19, ZNF649, ADAM22, SUPT16H,
SMKR1, ZNF365, BRINP2, AMOTL2, SH3BP5L, PCDH1, PTPN21, UPK1B, NPM1, RPL3, TBP, LSMEM1, TNRC18, PHYH, ZER1, AP5S1, DTYMK, TRIM2, TMF1, DNAJC18, PRSS21, CISD2, ALG1, SLC12A9, CSMD2,
PHF7, SACK1A, ABCB4, SLC35F1, POLG2, TMEM217, ZC3H7A, BEX2, PLXDC2, THBS1, LGI1, CHMP6, RUSC1, WNT9B, ZFTA, CIMAP3, FAM187A, CSNK2A2, SPTBN2, KIAA0319L, CRLF1, METTL21C, SPTY2D1, KXD1, MNT,
CCER2, SLCO4A1, FZD9, ZNF714, LIMK2, CAP1, HSPBP1, JMJD4, PHB1, GPR160, MITD1, STAT4, EFNB3, POMGNT1, CCDC152, PIGQ, B3GNT4, MPP7, SFXN4, MAPK11, SUGP2, BEAN1, KHDC1, MZT1, ARF5,
FAM221A, TRMU, SMC4, MED31, VWCE, AQP6, EPHA3, INSYN2B, PLEKHH2, COA8, TEX9, ARHGAP1, B4GALT5, CIART, ATG101, SPSB3, SLC26A11, POLR1H, ETHE1, TRADD, UFSP2, DONSON, WRNIP1, RBBP7, AQR,
BCL11A, SMIM13, GRK2, TMEM161A, TECPR1, SDHAF1, PPCDC, PRSS46P, TRBV6-6, KIFC3, TSR2, TBL3, CXCL3, BATF2, FAM161B, CIPC, COX15, FEM1A, USP12, VPS72, STK40, PACSIN3, POLR2K, HOOK1, MCF2L,
GON7, ECI1, GPD1, RPL23, TXNDC17, ADK, SPECC1L, SNAI2, DKK2, PHLPP2, GNAL, MAPK4, NUDCD1, PRM3, TMEM9, TTC29, LMBR1, SESN3, GLB1L, FASTKD4, MYB, C1orf53, PHB2, VTN, PPP1R12C,
WWP2, ZNF32, AMHR2, PLAUR, WBP2, METTL2A, RASAL1, PSMD11, RGS22, C1orf174, DPYD, ARID3C, LACTB2, FAM24B, NUDCD2, MS4A13, ACSF3, ARMC12, CWF19L2, VAMP8, PTPN2, ELOA, TUBGCP3, MAPRE2, TIMM8B,
GPD2, HMG20B, YIPF7, SLC4A8, TTLL7, FLYWCH2, RHBDF1, MTUS1, TCF4, MAN1C1, YAE1, RGS4, FRYL, ELSPBP1, LMNTD2, NKX3-1, FBXL7, DHTKD1, SRRT, SKA1, JPH1, ACTMAP, TAGLN2, HACL1, ZC3H6,
CPOX, ATP6V1D, CDC25B, SLC23A2, PRR11, MAPT, CH25H, AIDA, TRIM16, FAM222B, AHCYL1, WNT1, OASL, SLC1A5, CSNK1E, APP, POLR2B, USP39, HSPA1B, LURAP1, CEACAM19, CCT6A, ANKRD63, CCAR2, PDPK1,
KIF3B, FAM174A, FBXO47, PCGF6, CCDC90B, ANKRD12, GSG1, RAD51AP1, AFF3, MLF2, LRRN1, FAIM, MADD, HOXD9, UMAD1, GNB4, SET, ELOVL6, RAMAC, SFRP4, PCSK1, SPINK4, NDUFA10, UXT, ADRB1,
PEBP4, GALE, STT3B, ZNF12, ZKSCAN4, PPP1R14D, CDK7, PGGHG, TBC1D10B, MEGF10, MRPL18, HAUS4, ARRDC3, HSPB1, PPWD1, CEP55, TTK, CNTNAP1, IZUMO4, HPGD, SREK1, RFT1, MNS1, TPM3, ALOX12B,
UMPS, IL40, DESI1, TDH, NEUROD4, PIP4K2B, GTF3C6, SURF1, EDAR, LITAF, LRP10, HDAC2, PARD3B, PPP1R15A, FHOD3, DEMA1, TRMT61A, YOD1, GDF6, GNB1L, GPR21, HACL2, APBB1, GPER1, ACBD6,
LNX2, TEKT2, RPL27, GPATCH3, SGK1, MVK, ZBED8L, ANAPC5, PRKG2, L3MBTL2, C5orf24, SNX21, IL17RA, SCG5, PGR, FHIP2B, SERPINF1, CHM, CHD9, KRABD5, ATG16L2, RITA1, EGR3, POU6F2, TMEM214,
SLC2A10, PUM1, AFTPH, GUK1, LIMD1, PPP2R5A, POM121, ADAT2, TRAV3, DIAPH1, ABT1, DET1, B4GALNT3, TEX2, MANSC1, MFNG, NFIC, DDX49, PRXL2C, MICU1, FBXO11, LYPD3, ZNF324B, LRAT, ACSL1,
RUVBL2, MICOS10-NBL1, SKP2, SLC10A3, TSHR, RBMS2, DENND6B, RBSN, CALCOCO1, LANCL3, BATF3, TRABD, GSTM3, TMOD1, TM2D3, TADA1, DDX3X, MMACHC, MAGOH, SPAG7, RUNX1, CCDC121, TAPT1, SUSD1, FDXACB1,
NOP16, DNTTIP1, NPR1, SYNCRIP, STX16, PNPLA2, PEX11A, RXYLT1, NCOR1, MRPL10, SAMD4A, RBM3, PHF1, ZNF627, INO80C, MYBL1, APOB, NANOS1, L3MBTL1, PRDM11, TBKBP1, WDFY2, ARID1A, CDC14B, MCCC1,
CBX3, DNAH8, ELP1, ZNF747, KIF2A, NRDE2, VARS1, GYS1, ANKRD54, MRPL54, BEX3, COPS7B, ACACB, SLC17A5, CLSTN3, TCF19, MATN1, PHLDB3, GLOD4, NUP50, MARK4, ZC3H12A, GTPBP2, PKD1L1, ENTREP1,
ST8SIA4, LOC102723971, CDC42, CHRNA4, PWWP2A, NAA60, SLC46A1, SLC27A1, DLGAP2, CSNK2A1, GTSF1, ZC3H7B, ZBTB9, CXCL12, MAFF, LRTOMT, MINDY1, CDON, SEPHS1, C9orf85, LITAFD, ZNF569, AK3, AOC1, RILPL1,
B4GALT2, PKD2, RAB3IL1, SERINC2, GSX1, COBL, SLC1A4, ADGRB2, ANKS1A, RAB37, TMC5, AGO3, UCKL1, MITF, ATP6V1E2, LRRC10B, DHRS4, BTN2A1, CTU1, RECQL, VGLL4, MCC, SNU13, PAPOLG, MSX1,
YTHDC2, SYDE1, RXFP4, ZNF615, CEP89, SEPTIN1, RYR3, BACE1, GPNMB, CEBPB, ACTR3C, PLCB3, IRF5, VWA3B, ELAPOR2, PLSCR3, MRPL21, MRPL34, ADAMTS6, POGK, APBB1IP, KRT8, PPOX, FRAT1, GABRA2,
RTL5, WDR88, RIN3, MRFAP1, CFAP44, RAI14, REV3L, RAB44, YRDC, RAMP1, SEC61G, SNAPC3, NISCH, PTGER2, ALDH1L2, NF2, FKBP2, TSLIG3B, WDR36, CLMP, KIF5C, ZFP30, FBN1, SYPL1, SLC49A3,
PIGW, THEMIS2, NUP153, DUSP5, IFT74, EHMT2, MICALL2, DDX18, NKAPD1, FAM110A, PIK3R4, SLC35G2, CCDC88C, HS3ST3B1, ZNF25, LYST, ZNF764, CNOT4, FGD6, GLS2, C5orf22, FBN3, IFRD2, SGSH, MFSD12,
STAC2, ZIK1, FAM227B, SLC27A3, MCU, ZNF233, OR2B2, TMEM154, PPP3R1, FAM184A, CDH1, KMT2A, KIF7, CD1E, TARDBP, SPTSSB, NR4A3, AACS, ZRANB3, PRKAR1B, FARP2, AMDHD1, GTPBP8, BRPF1, QSOX1,
NEK7, THOC5, BICRA, KCTD20, TMED1, LMTK1, CPNE5, TST, KLHL7, PPP2R5D, ARHGAP26, SUFU, ORC3, MTNR1B, PMM2, DMAP1, IFNLR1, ILDR2, SRGAP1, RINL, UBE3B, OR6B2, RO60, GPSM1, ANKFN1,
ITPK1, ATIC, ERAP1, ASF1B, MAP3K5, MDH1B, ANAPC7, TIPE2, BOP1, CAPZB, TMEM130, ZNF35, CHST15, DDX31, CYB561D2, DEDD, TMEM63C, CDH2, CASKIN1, RAP1GAP, SATB1, ENO2, ANO2, SOAT1, LAMP1,
EYA1, DHRS11, PCDHGA11, ANKRD13A, SMCO4, KCNB2, KIF18B, SNX9, CALM1, SARM1, C1QTNF4, TRBV12-4, FAM133B, ZNF536, MAT2B, BCL2L12, SLC6A13, UBE2A, DNAJC24, DCAF11, LENG1, FUT1, CACNB2, PUS7, ASS1,
PCDH12, FADD, PRRT4, AREG, RAB2A, NACA, EBI3, CDK2, CCT4, ZBTB41, SLC25A45, NDUFB9, COMMD3, CHRNA10, ADAMTS5, MOB3B, TMEM256-PLSCR3, ADCK5, RGR, NDST2, FCER2, SAMD15, HFE, TMEM132B, KEAP1,
NDE1, HAVCR2, IL1RAP, NDRG4, PIK3CD, ITIH3, NEK1, FOSB, PGD, FMR1NB, SELENOS, ASH1L, SYN1, DPYSL2, TRIQK, COPS6, CPA5, LRRC47, VPS13A, F12, SNRNP70, TMOD4, CKAP2L, B3GALNT1, FANCL,
FOXH1, RAD9A, IMMP1L, CEP97, FAM86B1, MPIG6B, GH2, NRGN, SKOR2, TMEM131L, GALNS, PBX3, XIRP1, SIN3B, DCPH1, LONRF1, TLE1, RBFA, TNS2, DYNC2I1, BCL6, SERF2, H2AC12, TEX55, TUSC1,
TMEM233, NDUFB7, DDX39A, DMD, HSP90AB1, GRAMD1C, SDHD, MRPL27, EEF1AKMT4, HOXA10, CHAT, LAGE3, ZBTB10, UBE2Z, MYC, GPS2, DCAF12, CELF3, WNT7B, CFAP74, COMT, ATP6V1F, CAV2, ZBTB21, ESPN,
BUD23, VPS28, SH3PXD2A, ZNF843, PRKCG, SAE1, GLRA3, PDIK1L, ZNF791, DDX19B, CTXN2, RTBDN, CEP15, DAG1, DNAJC11, XRCC1, DCUN1D2, CUL3, MYLK, PARP14, PDE3B, YWHAB, TGFBI, MAGI1, RPS7,
PSPH, ATP5MJ, NTN4, NPIPB2, RAD21, CREB3L1, OCLN, GALT, RPL23A, SLC39A6, UCHL5, MPND, UBE2F, GREM1, ATL1, P4HB, CLK4, SV2A, FHL2, IQCB1, C3orf36, SASH1, MYOZ1, ANAPC15, CHRNA7,
TMPO, VOPP1, ZNF530, ANAPC2, COPS4, CCDC69, SKIC8, SEZ6L2, RGCC, CFAP418, TRIM14, RPA3, KAAG1, PDLIM5, GFPT2, BFSP1, RHEBL1, CLASRP, CD300C, RNASEL, PPP1R3C, SIX2, ZNF286B, G3BP2, UBXN2A,
HSP90AA1, RAPGEF6, SCRIB, TPH2, THAP2, UQCC3, DMXL2, CSTB, USP33, GTF2H2C, CACNG2, KCNQ3, CWC15, HHIPL2, GLUL, TMEM238, ALKBH5, AP1B1, ZSCAN12, CT45A10, GNPNAT1, ARHGAP30, MICAL1, MYO15A, ASPN,
ELMO2, SYNGAP1, MTM1, TNFRSF8, PSMA6, ACSM4, KRT19, CALM2, PRRT2, NUP107, RBM12B, AMN1, PSME4, TMEM11, GRIK4, SPICE1, EIF2A, NRBP2, ACTR1A, TMX3, EIF2B2, STEEP1, GINS2, B4GALNT4, KIAA0825,
SLFN5, CEP295, SLC25A21, GFRA2, GIGYF2, DPCD, FAM110B, CENPF, PRDM8, FAM234A, CHURC1-FNTB, ADCY5, ZIC4, NOC3L, WDR11, PRDX3, FHIT, SLC25A19, ADGRF3, RTN4R, WASHC2A, UBALD2, NXPH1, RIBC1, BUD13,
SRRM2, WIPF3, TMEFF2, SHB, TAPBPL, MCEE, ECRG4, PDZD2, ERI1, CALCR, C19orf47, PIDD1, USP34, RING1, PRDX1, MTIF2, CYP7B1, ZNF184, AP3S1, ZNF225, CRIPT, PLCH1, TBX20, PPIA, SPC24,
SMG5, NT5C3B, HESX1, ELF5, MACROH2A1, COX7A2L, NUP214, FZD1, SYVN1, VPS45, AMPH, FOXJ2, RNF13, PXMP4, ACVR1C, GPT, PHF20, CALR, METTL23, NUP85, GFI1B, LACTB, KMT2C, ZNF417, FRAT2,
TMEM164, ME2, CTR9, E2F2, PTPN12, RUFY3, STXBP3, ZNF799, SIN3A, MARCHF9, SCAI, DEPDC1B, PIN4, AGFG1, GHDC, AP3B2, SPINK9, NR3C2, EIF2S2, PLEKHO1, SLC71A3P, DUSP14, S100A9, MED8, CHSY1,
SULT1A1, SREK1IP1, MAN2A2, CYLD, AGAP5, MCF2L2, OXNAD1, TIMM10B, LRRC74B, MISP3, BID, UBXN7, GAS2L3, AGO2, RELN, DDX19A, YEATS2, MAP3K9, GPBP1L1, TUBGCP4, HORMAD1, OXSM, NPPB, CIBAR1, GRK1,
OVCA2, LY6K, RPL34, COA3, HES2, AARSD1, BEND7, NRG4, SPRED1, RASGRF1, COQ7, PTCD3, SCAMP1, CDCA2, ZNF280C, PSMA4, MBNL3, FRMD4B, CPNE3, DRD1, SENP8, GOLGA2, ERCC6, CARINH, DMXL1,
HOXC4, LARGE1, GID8, SQOR, PCIF1, EHF, SAMD5, SLC25A12, COL18A1, ARHGEF39, TNRC6C, CHLSN, MSLN, XKR6, ACOX1, C17orf67, MRPS9, STAC, PCP4, DNAJC21, DNAJC6, RCN3, ACAN, INO80B, ADGRF2P,
SULT1A2, ASB9, CLK3, TLCD4-RWDD3, COMMD7, EPHX2, TMEM98, IRX5, UGT3A2, TRAPPC3L, MS4A8, LRRC38, ZNF548, ENTR1, CCDC137, BAZ1A, REEP4, SLC18A3, UBALD1, KDM4A, SMIM10L1, CACNG7, FKRP, INTS4, ATG4A,
ANAPC10, TBL1XR1, DACT3, LYRM7, GFAP, KBTBD2, ZBTB7C, RBM47, DYNLT3, SMARCC2, TASOR, LACC1, TRIM32, PIBF1, EBF3, HMGXB4, WT1, RBM12, TBC1D8B, SLC20A2, SLFNL1, RAB5B, SGCE, GARNL3, PDE2A,
TCOF1, PDE7A, ISYNA1, CLOCK, MAP1B, TLE2, KHDRBS1, ERMAP, FOXB1, ABHD14A-ACY1, ARL2, HDHD3, NDUFV1, INPP5J, COX10, RFX8, GPATCH4, MICB, CDCA4, NECTIN2, POLR1F, CEP95, RBM8A, AP1G2, INHBE,
BRK1, CCN4, PRKAR1A, SFSWAP, RPS17, INPP5E, SF3A2, ACP5, CHIT1, LCOR, NPY1R, PANX3, ARMC1, FREM3, PPP1CC, TM9SF4, RPL32, LRRC20, NUFIP1, AGTPBP1, SHC4, INTS6L, PHF13, NPFF, PELO,
ADAM9, ZNF777, RAPGEF4, TRHDE, ISG20L2, CHERP, VIRMA, TLCD1, SBF1, AKR7A2, IFT70B, RPS25, PAIP2, CCDC17, GLUD2, CSTF2T, ETV6, HERC4, TNKS, CPNE4, KIF4B, TRBV5-7, PTPRG, EOGT, ASMTL,
FAM186A, TAPBP, NSMF, ALDH6A1, CNTD1, TMPRSS12, NUAK1, UIMC1, THBS3, MDC1, PANO1, KRT6A, TIRAP, ARL15, ANAPC11, MREG, STIL, SLC7A8, USP2, PPP3CC, CYP24A1, ARPIN-AP3S2, SLC10A7, RIF1, FAAP24,
SUDS3, SPEF2, ELMO1, PUSL1, NAA10, TAL1, NIBAN2, TOPBP1, HS3ST2, TNNC2, WIZ, ZNF177, ATP2B3, NAT9, CD70, FBXL16, SLC27A2, HOXB8, ADORA2A, SOD3, OXLD1, CCDC174, ZNF385D, CHSY3, AXDND1,
TRPC4, OSBPL3, ACVR1B, FNBP1, ITPKC, TRPM4, THOC3, PSMG4, TIFA, EHD3, DAB2, PAX3, SLK, CHST6, DDX11, SMARCD2, EMC10, NRP1, BABAM1, PTPRR, EEF1AKMT3, MMP15, DDAH2, FLNB, TMEM125,
VMAC, ZFAND3, TCEAL4, TMBIM6, HADH, PELI1, BRAT1, C12orf60, GK, GCLC, MYL3, PPP1R9B, TAB1, B9D2, CERCAM, GFER, MEST, CHAC1, CLCN1, HAT1, SPIDR, HDAC1, SLAIN2, WWC3, RPAIN,
MAN1A2, UST, COX11, UNC5CL, LRP8, ANKRD34A, TNFAIP2, GUF1, RNF32, RHBDD2, SHLD2, AKR1C4, CDKN3, VGF, PPRC1, KCNH3, PLCG2, PARP11, ZDHHC2, VPS11, RTP3, ADD3, UFM1, CDK19, NCLN,
STRBP, MAPK7, ZNF735, GNA13, ACKR3, MIER3, SSU72, SMIM14, SLC35A2, TIMCC, COLGALT1, STUB1, ADIG, USP11, TUB, ERAP2, SLC39A1, ERCC1, ACKR5, ADGRA3, TMEM35B, DNA2, SNRNP27, KCMF1, LDLRAD3,
HRCT1, CYP27B1, ZMYM1, USP46, NCKAP5, RBM15, HOXC13, FGFR1, POMK, ANP32E, GLIS1, PPP2R2C, KCNJ5, TXLNG, ATN1, UBA2, PDGFC, ARHGDIA, ZNF487, ATP6V0A2, LRP3, DHRS2, BAIAP3, SPTLC2, PDXK,
SLC35E4, IRX4, HLA-F, SNTG2, MTUS2, MAP3K15, CRHR1, E2F6, TRUB2, KLHL17, NIT1, LRRC40, KDM5C, ZNF92, C8orf34, RTCA, EEIG1, ANKRD42, CLEC9A, PSD3, NR2F1, KCNF1, WDR37, TRIM25, MRPL32,
ADAM18, PIMREG, TTC28, MIGA1, FIBCD1, KLHL32, UTP23, PIGN, BBS5, CNOT2, SNRNP40, ZNG1C, C15orf40, FAM50A, LTBP3, IGLV1-40, TMEM185B, MCM3, NOTCH1, LAP3, RPS3, WDR6, RSPO4, PAICS, SNX7,
NHERF4, CEP44, CBLB, OSGEP, PHOX2A, ZNF589, PRICKLE4, PSMA3, MR1, FKBP15, TMEM117, MAP4K4, ADGRD1, HADHA, LMBRD1, NAP1L1, ATF4, LZIC, UTP4, RIMKLB, RNF182, ATP13A4, TEP1, DNAAF19, ZNF81,
CPT1B, PDE6D, NEBL, ST7, RMDN3, ADCY2, LAMA3, LRP2BP, LIMK1, WDR31, VPS26C, AP1S3, BUB3, ATF5, RPS2, HLA-DMA, SHOC2, SLC44A1, ZACN, ANKH, F2RL2, HS3ST5, CEP350, TENT4B, TACC2,
ZNF181, CCDC73, TMEM132A, TMEM221, USP19, SAT2, ZNF704, CYP4F11, FSIP2, TTC9C, MUC20, PPARG, CCND2, ZDHHC1, ANXA2, FGFR1OP2, RXRB, POC5, SH2D7, ADPRHL1, EFCAB14, SLC66A3, PRKD3, RNF26, STAMBPL1,
ITGB1, THUMPD3, TRIM9, MOV10L1, LHX6, KDM4B, MTARC2, MRPS31, PAPOLA, SMIM29, ATF6B, CRYZL1, MEA1, PTAR1, AAMDC, RCCD1, EPB41L3, ZBTB49, MRPL42, ING5, MYO1E, BDNF, DYRK4, KIF20A, GPM6A,
PREB, MPZL2, GTPBP3, IDNK, ATM, PAK1, TMEM59, CADM1, PLXNA3, ZNF302, NRG1, CNPY3, EIF4E2, TRIM16L, TRIM38, PCDHAC2, TOP1, PRICKLE3, POLQ, TACR2, POLDIP2, CEP170B, KIAA1614, PPP4C, PTCRA,
LGI3, LTF, GLMN, ELAC2, EIF3F, DOCK7, SRSF2, PLSCR2, SNORC, NR2C1, GEMIN6, DR1, ACOX2, TBK1, SNAI1, PALLD, BLOC1S5, UTS2B, RNF149, PXN, ATE1, SEPTIN6, CRYBA1, IFT122, TBX2,
PPP5C, PSMB10, ALOX12, NCR2, CREG1, H2AC11, ZBTB6, GPKOW, PRSS16, LINC02881, TMBIM1, PISD, SNAP29, CAMK1G, ACSS3, GGA1, PIGP, CAPZA1, VWA5A, GLB1L3, RUNX2, LRRC9, MYCBP2, ZSCAN32, TMEM39A,
PTPN6, PLIN3, TAF1D, FST, EPHX1, ATXN10, HECA, CCDC89, SMAGP, MSRB1, CSF1R, CCDC157, ARHGEF6, PWWP3A, SRF, TSGA10, NDUFB1, CUX2, PIGM, ANKS6, NABP1, BRIP1, LSM2, INTS13, EVA1C,
TFPI2, TBCA, RGS10, BIN1, CAMKK1, AGPAT1, CDIPT, FAM20A, UBAP1L, PCTP, TCIRG1, SEC61B, NUB1, HECTD1, ALG2, IKBKB, EXOSC5, NBN, SETD4, CAV1, CDC26, TRPV2, KRT85, THTPA, FBXO15,
KLF15, GAB3, TTBK1, UBE2G2, DDX42, IGLV3-19, ITGB3BP, SOX3, IL24, APEH, CLN3, SLC7A10, ADRA2A, HTD2, AHDC1, ZKSCAN5, PER1, MED23, MTDH, CDC42BPB, MAU2, ZNF45, POLR2F, NDUFA8, C1orf52,
SNRPN, DCP2, JUP, TRIM62, YTHDC1, HNRNPL, LYSMD3, TOGARAM2, ADM, SNAP23, SNCA, ARMC7, TMEM47, NR1H3, FRMPD2, COASY, PROKR1, HSPA14, PAMR1, FBXO27, TTC33, CDKL4, TEKT4, BRSK1, SH3PXD2B,
ETNPPL, PLXND1, HOGA1, TMEM268, NIPAL2, FBRS, TBC1D1, RALBP1, FUT8, KIRREL1, NOXO1, FRA10AC1, POLE2, ZNF787, RPH3AL, SSR3, SMC1B, RHOF, ZKSCAN2, EYA3, LCK, HNF1B, CAMSAP3, PSME3IP1, ARID5A,
LAMB2, SH3BP2, LMO1, RBPMS, LYSMD2, EIF4H, MRPL50, ADAMTS12, LPGAT1, VIPAS39, ZNF540, GTF3C1, PIGR, ATF7-NPFF, APLP2, CAPN7, ALDH5A1, ZNF639, TGFBR3, UBE2E1, LOXL3, PDE1A, DGKZ, FLCN, SUN2,
SH3GL1, VXN, NUP205, RPP25L, POLR2J, PAFAH1B3, CAV3, AXIN2, FRMD5, IWS1, ERG28, HCFC1, CRTC3, RTN4RL1, LRRC59, SART1, THOC6, RABEP2, ARHGAP18, PTH2R, LSM5, POLR1C, C5orf15, VIM, SLC11A2,
ANXA3, ZZZ3, PRELID3B, N4BP1, WNT5A, DDX1, AEN, WFIKKN1, SORD, GPR63, SRSF8, NEUROG2, PLD4, ARAF, S100B, A2ML1, ZNF830, PODXL2, DENND4B, HERPUD2, TMEM201, RNPC3, BPI, MDN1, SNED1,
CLIP4, OTUD4, TTC21B, GLCCI1, HGH1, SLC43A2, UNC79, SF3A3, TSPAN11, PACRG, ERG, FEM1B, FKBP4, LINGO1, ABRACL, SUMO1, TMA16, ATP6V1E1, TTI1, CASP9, COX19, PTGR2, OLFML2B, RESF1, SGF29,
ZNF285, DCK, CA13, MARCHF4, SLC8A2, ATXN7L2, ZNF260, AP3M1, CACYBP, NAA38, RRAGA, ADAMTS13, PDLIM3, ACOT11, CD276, SDR39U1, LAMC1, DPP8, FOXP2, FANCC, MTREX, NRBP1, ZNHIT2, NAAA, MROH7,
ETNK2, HSF1, ODR4, CYB561, DDX5, KIF19, MAD2L1BP, L1CAM, GPR137, RPLP1, ZNF846, HNRNPUL1, C18orf21, FNDC4, ELOVL4, PRPF6, GRK4, ZNF114, CNIH3, PRMT9, TAF15, SRI, FURIN, ACOT9, NDUFAF3,
SEMA6C, PRPF40B, PTMA, HIGD1A, ZNF445, JPH3, PIP4P1, SNX24, ZNF154, HNRNPAB, AUNIP, ARG2, CMTM8, TNK1, CCDC180, TMEM242, LBHD1, SLC2A1, POLN, PRAG1, CPEB1, FSD2, RWDD2B, NEK8, ATP6V0E2,
KIF18A, CD53, NTAQ1, JMJD1C, GPRC5B, RBM6, TRPM6, TTC39C, DLD, GALK1, DPP9, MTHFD1, KLHDC4, PSMD5, ICA1L, TLCD3B, CLDN19, NAA15, RNF180, PPM1A, SLC39A7, TMCO6, BLNK, C11orf52, IL1R1,
SRGAP2C, NDUFC1, EXT1, SLC7A1, PECAM1, SNX20, SYMPK, HEXA, ZFTRAF1, TMEM175, FBXO17, ZWILCH, RNF168, CIB4, PLOD1, KCNJ11, CAND2, TMTC1, ZNF329, TIMM17B, ATP5MF-PTCD1, PLB1, SRGAP3, ZNF875, ISL2,
UBE3D, KCNIP2, ANXA7, USP54, GDPD4, ADGB, CGNL1, GLB1L2, SLPI, TRAV5, ATOH8, CDH9, ZCWPW1, ARPC2, AKAP8, SAAL1, MPPED1, ARHGEF3, PA2G4, MMUT, LZTS3, HECTD4, TFG, RSPH14, SMS,
GUCD1, NDUFB2, GLIS2, CREBZF, PDSS2, CEACAM21, ULBP1, MPPED2, RBM34, ADAM10, SLC9D1, LMOD1, KCTD10, JAGN1, ARPC4-TTLL3, MYO1H, MATCAP1, STYXL1, HIF1A, HMGXB3, KPNA6, MAL2, TRIP12, ARL5A, DIPK2B,
PHC3, SPATA7, KYAT1, AHCTF1, CMPK1, RPS24, NCOA5, CAMTA1, ZBED6, MYOM1, TGM2, MRPL9, NOP53, HCN3, ZW10, SLC2A8, DOCK8, JOSD2, PYGB, TRIP10, ATP5ME, FAM169A, ANKRD52, ANKRD65, WDR45B,
CNN2, RTKN2, TRIM65, SRSF7, TOP6BL, KIRREL2, SCAND1, PDE1B, PRR13, CPQ, DNAH3, BSG, QRFPR, ATP8B4, DNAI1, CYREN, GKAP1, KPNA2, GSTP1, ABCC10, TEX29, CHRNE, NIBAN3, C11orf24, ATP6V0C,
CEP112, SMARCB1, ETV5, MAPK8IP2, SEC24B, KIF2C, CLCN2, RSPH3, MMP13, HIGD2A, BAZ1B, SLC30A2, RASSF6, KLRD1, NUP35, PRR14, TIPIN, SYN3, UBE2R2, GIPR, IPMK, FXR1, FITM2, ENTPD1, P4HTM,
SIDT1, NELFA, HEATR4, PTPN14, DNAJB13, VKORC1L1, ZNF555, WHRN, KLHL21, MMP2, LDLRAD4, ZNF229, CT62, ARHGAP32, ENY2, ARVCF, CCR10, CACNB3, CRYBA2, GCH1, ATOSA, SKAP1, RGS3, EPM2A, NEK9,
CCM2L, SDHA, NCR1, MTBP, BLM, GIN1, AMH, MTMR7, PSMB7, HSD17B14, ITPRIP, UFC1, DYSF, SOCS5, ATG12, TRGV1, DCLRE1A, ARRDC4, MYLIP, ZNF697, PTER, TMEM177, HLCS, FIMP1, YIPF5,
HGS, FBXO41, EPCAM, ST13, MRPL14, TCAIM, SHARPIN, FHL1, ORC2, ITGA2, TRAV8-2, PLPP6, CFAP43, RNASE11, GSPT1, ZNF691, TRIM28, EED, DOCK11, KANK2, TMEM186, DPF2, WDR76, LCMT2, SNX13,
POLR2H, ACTA1, DDIT4, CHAF1A, ZNF654, NIF3L1, EVI5, EIF2AK4, CCNL1, TTC13, UNC5C, MIP, ERC2, IQGAP3, PPIL1, VPS33B, KCTD1, DHX8, SDCCAG8, DCUN1D3, NDUFC2-KCTD14, MINK1, ZNF117, MIXL1, NPC1,
ENC1, VAMP3, EPDR1, PSMB9, NDUFA9, RPUSD4, SRP68, REEP5, ORAI3, ARHGAP8, PTPRB, SRBD1, NUBPL, MACF1, VSTM2B, LRRC37A3, NFS1, METAP1, CLEC10A, ACAD9, LLPH, NEURL1B, GLYR1, KIF3A, APOE,
TPST1, SVIP, PPP2R5E, PTK2B, P3H3, GTPBP4, HYKK, C1orf87, CMPK2, PACRGL, RPN1, S100A3, ANKRD31, ZNF579, APOH, CTSS, MIS18BP1, D2HGDH, HSD17B13, FRS2, KSR2, KBTBD4, ABCC9, AGAP3, MIPEP,
ZNF107, TXLNA, PDGFD, LYAR, PRDM15, TSKU, MAP4K2, ZNF264, POU2AF3, UBXN2B, TGS1, PCDHGB5, PSMD8, SMCHD1, CASKIN2, RAD51B, SIAE, GOLPH3L, RAB30, SLC16A2, RAB3D, CEP57, AGFG2, OPA1, GRHL2,
ISLR, RAB27B, TIGD1, OSBPL1A, TMEM25, VPS4B, KLHL8, PHTF1, ZNF845, ANKRD20A4P, HSD17B10, IQCE, C10orf143, ACTR1B, JAKMIP1, KCNJ10, PCDH9, TNIP1, MISO1, CEP78, PRKAG1, FLRT2, SLC24A4, DNAJC17, HM13,
CFAP276, WDR33, TPCN2, SKIC2, NOL6, LIMCH1, SLC35A5, DCAF7, PBX2, FBXW8, FABP3, TMEM179B, DLL4, CENPW, NAPEPLD, VAMP7, LRRC72, FBXL9P, ALDH4A1, ACVR2A, PSORS1C1, CATIP, ABI1, SHD, SLC26A10P,
PTPN18, GK2, FKBP14, TBC1D31, EXOSC9, POMT2, ISM2, TRAFD1, RAB23, UPF1, LDLR, RNF114, ENTHD1, MCRIP1, TMEM128, TMEM253, GMNN, GNG10, SUPV3L1, PIK3C2B, GMNC, TRA2A, PCBP4, C1orf74, FAM193B,
SERPINE1, CYP4F3, HNRNPF, EME2, TM7SF3, CLCNKA, DTWD2, IDUA, SGTA, ECH1, CAB39L, FAM229B, AKAP9, IGSF11, CPSF4, IRS2, WIPI2, FYCO1, DCHS2, CDK14, FOXS1, PC, SPPL2C, FBXO48, RFFL,
ACADM, COG8, GAS7, MYH14, EPN3, CSMD3, SPOUT1, SEZ6, PDGFRL, KCTD8, ENPP1, TMEM14B, EFHB, APC2, FOXG1, PTGES3L, H1-8, ABHD10, SSBP4, MGP, BSDC1, CCDC183, SMAD4, PLEKHF2, ARMH3,
CISD3, RHOJ, SP1, GADD45GIP1, LYPLA2, PNP, C3, SEC24A, SMOC1, PTEN, ECHDC1, C2orf42, POLH, RHOBTB2, PCK1, CDKL1, POMP, MICU3, REXO1, FAABTP, IL17D, CNGA4, NME7, IL20, BOD1,
DEGS1, BBS9, PTS, HES6, DTX3, TSPAN2, HEBP1, WASHC5, SP8, FERMT2, NUBP2, CHMP3, ZNF518B, TMEM229B, HLA-G, LHFPL6, VEZT, AP1M2, NPR3, DBNDD2, TSC22D2, SERTAD1, GUCY1A1, SLC5A2, MRM3,
LRP11, PSMB1, TRIM45, ZNF879, CLMN, PIH1D2, SYNPO2L, ZNF793, KCNA2, LRWD1, ZNF432, MATN3, QSER1, DOK6, SLC6A1, FUNDC2, AK6, EXT2, PPT1, ZFP37, STAU1, KIAA1586, ZNF83, C4orf36, HDAC7,
FAM167B, LYSMD4, SLC4A5, ZSCAN21, HDAC4, FAM222A, RNF152, CSF1, SMIM5, MC4R, KLK9, MRPL48, CLASP1, CD22, GCAT, MED29, SEC22C, NFKB2, THOP1, BEST2, MEOX1, TPBG, SLC25A10, TPP2, LRRC2,
MRPS30, MT-ND5, USP42, PPFIBP1, PRKAA1, HDAC9, ADCY3, MRPS23, SSTR5, EAPP, PGM2L1, CHD2, PARP6, RUVBL1, ZNF346, FGF19, FNIP1, TSTD3P, PPP2R3A, CHEK2, GPR37, CPB1, RAB3IP, CA9, MAP3K11,
DHRS7, TMEM50B, KCNH2, TUBB, PGRMC2, IPO9, GPR107, TPRG1L, CCDC92, SMIM10L2A, GPC4, POLM, COQ3, ZNF354B, LYPLAL1, EIF2S3B, PCID2, CLCN7, GLIPR1, ZNF28, OTULIN, CIMAP1A, MMP14, RPSA, NBR1,
MTFR1L, SNPH, LYNX1, RGS6, SSBP1, GLRX2, GON4L, HEMK2, SLC9A8, NEUROD2, DNM2, SCGB1C2, WNK1, ZNF425, INPP1, TRAF6, WDR4, FBXO10, BMP8A, PDLIM2, ADCYAP1, F11R, EML3, ZNF443, STIM1,
MAP4K3, OVOL2, CRCP, HLA-DQA1, FAM76B, CHCHD10, DCAF5, PIF1, IKBKE, TIMM13, BANF1, ZNF20, CDK17, BCAR1, PHLDA2, EMB, LRRC36, IGSF8, FOSL1, ZBTB45, MINDY3, KLF11, MED21, KCNG3, TRAM1,
KCTD15, BOD1L1, TRIP6, GPCPD1, FRRS1, BCL7B, RPS9, TGDS, RPS15A, CYBRD1, LLGL2, SPATA4, BMAL2, RAN, AKT1S1, PRELID3A, PCBD2, TBX4, MIX23, PCYOX1L, DIABLO, RAI1, MPC2, CDC6, HADHB,
RBM24, MORN5, STARD4, KRR1, NFU1, HSPG2, TRIM27, NUDT21, NUP133, ACIN1, TBPL1, CIMIP5, PDAP1, RSL1D1, RPL24, IFT140, ZNF580, BANP, WDR13, RAB40C, RASA1, KIF13A, PHLDB2, ANO4, ABLIM2,
NRDC, CSPG4, ATXN7L1, GCDH, LHX4, RIPOR1, NHLRC1, HMSD, PTPRD, MUTYH, QRICH1, PGRMC1, LTC4S, UVSSA, PLCXD2, TRIM46, SLC30A1, HROB, TYW5, FCRL3, CDC20, PRRT1B, CCL5, CAMK1, DELE1,
EZR, SNX15, SLC25A28, GASK1A, UBAP1, RPL36A-HNRNPH2, BTF3L4, HPS6, B3GALT5, CYB561A3, CMTM3, SREBF2, PPP2R2B, KBTBD3, FAM111A, IGLV3-21, WDR43, YWHAZ, RNF169, XAGE5, HMMR, OPTN, PDZK1, STK26, LAIR1,
SLA2, TTC38, ZNF839, PSMD10, SGPP2, FSCN1, CCDC138, BRD2, PRKACA, TBL2, FAIM2, C15orf61, USP3, TRIP4, CCNE1, TNFAIP3, HYPK, PRDX5, DECR2, KRTAP5-5, TRAM2, IRAK4, SWAP70, RPRM, NMUR2,
HIRA, PTBP3, ARMCX3, SIRAL2, TOLLIP, SDCBP, ENOX1, ACOT12, MYPN, GPT2, EHD2, CUX1, ZNF789, PNOC, SLC30A6, QKI, HECW1, OSBPL10, L3HYPDH, ICE2, NCAPG2, NAV2, ABCC12, NANS, TAF10,
RNF43, TMEM198, ZBTB8A, USP53, PAK3, VAV1, DNER, TLDC2, SLCO3A1, TSHZ1, CCDC163, GPR157, SLC6A20, FBXL6, KICS2, FZD3, UNKL, ZNF37A, SCN4A, ARPP21, RTKN, PGBD1, SCP2, DOHH, LRPPRC,
SLC22A5, NAGK, DNPEP, PEA15, ZBTB5, NAB1, BNC2, CREB3L4, DMGDH, CHFR, ADIPOR1, SIRT2, ABHD12, IGFBP3, USP36, SLC71A2, CCDC43, MZF1, LEAP2, FANCE, EFS, TRABD2A, ADAMTS16, FAM3B, TIPE1,
FBXL18, OAZ3, USP51, SMNDC1, ATP6AP1L, RNF123, CEPT1, SGTB, MLF1, PCOLCE, TMED3, LMLN, PNKD, TAF7, PRAF2, TBXA2R, TUBB4A, ZBTB26, CDK2AP1, SUPT5H, PGAP6, EFCAB11, GATA2, ZFYVE1, FSTL3,
BLOC1S5-TXNDC5, CDR2L, PALS1, RAD50, NR1D1, ICAM5, GYG1, CENPBD1P, MAGED2, ATG4B, NPHP3, TDRD15, ZNF300, MTX3, TRMT2B, MANEAL, SEPTIN5, DTX3L, LHX9, RPL8, MIER2, AGBL1, AMIGO1, NRG3, LRRTM3,
TAMALIN, MRPL2, TRAPPC1, RUNX1T1, SNTG1, TTLL1, FAM53A, SEMA3B, LRBA, SLC44A4, PYCR2, ZNF334, MRPS7, CFAP144, SACK1D, TPD52L2, MRPS16, HEATR6, PHETA1, SLC2A3, ENOX2, TKTL1, CEBPG, DRG1, DRD2,
TMEM267, ERBB3, IGFL2, CWC22, SOD2, PRR25, RTRAF, MTO1, CCL27, SYNPR, SCRN2, NHLRC4, KCNAB2, LAMTOR4, CCDC117, PPP1R9A, PCCB, CD46, LARS2, DDX17, CDC73, SPG7, ESRP1, ODAD1, UPF3A,
AFG1L, DAP, NF1, TCF7, SNX10, DQX1, SRPK2, GNPAT, HBEGF, DNAH2, NUDC, MLXIP, MICAL3, MEN1, TNRC6B, STAT3, ATP5F1C, NINJ2, TCERG1, SLC25A26, TP53AIP1, ZNF382, PLA2G12B, MTCL3, CYTL1,
TENT4A, SLC44A2, ST6GALNAC1, CAMK2D, STIMATE-MUSTN1, CCNDBP1, C1orf216, REXO2, SOX15, PXDC1, TRAF7, CDKL5, ZNF292, EXTL3, PURA, TRMT1L, FZD5, MLX, PCNP, KCNA7, LDHC, METTL26, PHF8, PXK, C12orf42,
MYSM1, PFDN6, IFNL1
